# NEUROD6 (neuronal differentiation 6)

Organism: Homo sapiens
Source: ChEA3 tissue library, liver
Content: genes co-expressed with the factor in samples of this tissue

Co-expressed genes (300):
ATG4C, MBD3L4, RP11-292K15.2, SS18L2P1, RPL5P19, CCT6P4, TMEM185AP1, RP11-96J19.1, OR4K5, TRAJ11, UPF3AP2, SMUG1P1, RP11-21G15.1, HTR2B, MBD3L3, MTATP6P24, OR1N1, LL22NC03-80A10.11, TSEN15P1, UBE2V1P6, RP11-578F21.2, PIGFP1, TBATA, SLC41A2, ZGPAT,
SYT10, RP11-267N12.2, RDH16, CNDP1, ACAA2, APOA5, ENO3, THNSL1, KRTAP4-11, MTND4LP13, SUMO2P15, OR4F4, OR8K1, ACAT1, SNRPCP16, IDNK, OR1L8, H3P16, KRTAP3-3, OR11N1P, RP11-373N22.4, RP3-422G23.4, CTD-3187F8.12, RPL23AP85, ECHS1,
RPL17P46, PVRIG2P, DENND10P1, OR8I2, BCKDHB, PXMP2, ADH4, BBOX1, IGKV1OR2-11, IGKV1OR2-9, NAT2, MTND3P4, PLIN1, RHEBP1, OR4K1, TTPA, DAND5, OR5H1, CH507-152C13.4, POM121L14P, CCL23, KCNK18, PPP1R3A, GOLGA8H, NAAA,
KRTAP22-1, AQP11, SCP2, CTC-429P9.4, RP13-977J11.5, NAPSB, SLC25A20, GIPC2, QDPR, CCND2P1, CES5A, RP11-321N4.5, RP11-72M10.5, ADK, RP11-59H7.1, CAT, ACAD8, RBP5, AADAT, AGGF1P7, RBBP9, ZNF433, TAAR1, RP11-325L12.5, SLC25A6P5,
PHYH, SLC46A3, ISOC1, COX6CP10, RPL7P39, SNRPGP5, DHRS12, TEKT5, RP11-275I14.2, FBXO8, RP11-692M12.5, TMEM97P1, CYP2J2, ANGPTL6, XAGE3, NOL4, PEX11G, CDO1, HIBCH, RP11-116B13.1, FBP1, AMBP, HSD17B6, TREH, RP11-632C17__A.1,
IGKV2D-38, CETP, ABHD14A-ACY1, PIGV, ACADM, C11orf71, CYP2E1, DNAJC25, ACOT2, BCHE, RTL4, HMGA1P2, KBTBD7, MTCO3P24, RP11-373F14.2, HADH, PEMT, ZNF341, ECI2, USH2A, CLYBL, ATPAF1, RTP3, CBR4, DYNLT5,
GPD1, TMEM220, DNASE1L3, ADH1A, PRPF38AP1, MARCO, RP5-1142J19.2, DAO, RP11-564A8.8, HIBADH, FXN, RPL6P8, RAB43P1, PGM1, OR4A3P, CTSO, NDUFAF1, ETNPPL, PEX3, AC112229.6, KDM8, RP11-545M17.2, TSPAN12, OR51A2, HMGCL,
PRAMENP, TIMD4, KCNN2, RP11-144A16.4, DGAT2, APOC4, PID1, INHBC, ZNF684, DHRS4, SLC22A1, ALDH9A1, ACADS, CFB, ELAC1, C8B, ASB9, USP17L22, LIN28AP2, RP11-158M2.6, PAIP2B, CDADC1, MSRA, RBKS, PON3,
ACSM3, TMEM82, ALDH2, MFSD2A, OR4C2P, AKAIN1, SLC39A11, MASP2, BOD1P2, ALDH8A1, YBX2P1, AKR1D1, RP11-368P15.2, CYP39A1, SRD5A2, GRIN2B, RP11-189G24.2, ADI1, THRSP, ETFRF1, SPRYD4, RP4-583P15.14, MTND5P8, AGXT2, GJB2,
RP11-963H4.2, MCEE, SEC14L3, GOLGA2P4, GCSH, FUCA1, GDF2, SDHD, PDSS2, RP11-395B20.2, VMO1, SLC27A2, SV2B, MTHFS, AGMO, TMEM254, SMIM14, NEIL2, DNMT3L, SHLD2P3, RAB26, AK3, BTD, IGKV2-40, ECHDC1,
IL13RA2, PLPBP, CCDC28A, GLYATL1, CYP4F2, ACADL, GCDH, PDZRN4, SEPTIN4, ACOT12, RMDN3, ACY3, HSD17B8, HSD17B10, MMUT, OR51P1P, DCXR, RP4-675G8.3, SLC27A5, OIT3, RIDA, DECR1, OR4K8P, TECRL, RP11-478C1.8,
RP4-744I24.4, RAPGEF4, RP11-15B17.2, SIGIRR, ASS1P2, LCAT, HMGCS2, POLR3GL, SERPINA4, CYB5A, RP11-80H18.3, GAPDHP56, GNMT, RPS2P39, SPDYE5, SMIM19, DEMA1, GSTZ1, TMTC4, MTND5P23, ACBD5, SLC17A1, GLYAT, CTB-95B16.1, ORM2
